Structure: organism (part 6 of 16)
Species: Drosophila melanogaster
Database: Alliance of Genome Resources curated wild-type expression
Description: An individual member of the species Drosophila melanogaster.
Identifier: FBbt:00000001
Parent terms: is a multicellular structure
Child terms with annotated genes: tagma (6524); embryo (4362); larva (4989); prepupa (2); pupa (51); adult (6896); organ system (7126); male organism (1748); female organism (1141); midline (4)
Further genes annotated only to more specific terms: 4496

Genes expressed here, continued:
- CG3792: (embryonic stage 11, RNA in situ); (embryonic stage 2, RNA in situ); 16 more
- Pif1 (Pif1 DNA helicase): (embryonic stage 7, RNA in situ); (embryonic cycle 4, RNA in situ); 16 more
- HP6: (third instar - partially cleared gut stage, RT-PCR) PMID:19136464; (pharate adult stage P12(i), RT-PCR) PMID:19136464; 41 more
- kra (krasavietz): (embryonic stage 7, RNA in situ); (embryonic cycle 3, RNA in situ); 20 more
- mEFTu2: (embryonic cycle 3, RNA in situ); (embryonic cycle 5, RNA in situ); 10 more
- PolE4: (embryonic stage 7, RNA in situ); (embryonic stage 5, RNA in situ); 14 more
- IntS11: (embryonic cycle 6, RNA in situ); (embryonic stage 4, RNA in situ); 10 more
- PIG-K: (embryonic stage 14, RNA in situ); (embryonic stage 13, RNA in situ); 20 more
- mtrm: (embryonic stage 1, RNA in situ); (embryonic stage 2, RNA in situ); 7 more
- Vmat: (adult stage, northern) PMID:15849736
- GrlHz (Gustatory receptor-like Holozoa): (embryonic cycle 6, RNA in situ); (embryonic stage 2, RNA in situ); 7 more
- Teh2: (embryonic stage 6, RNA in situ); (embryonic cycle 8, RNA in situ); 14 more
- CG7271: (embryonic stage 4, RNA in situ); (embryonic stage 5, RNA in situ); 1 more
- mRpL39: (embryonic stage 14, RNA in situ); (embryonic stage 8, RNA in situ); 20 more
- Cdk2: (embryonic cycle 3, RNA in situ); (embryonic stage 12, RNA in situ); 18 more
- CG12341: (embryonic cycle 8, RNA in situ); (embryonic cycle 6, RNA in situ); 7 more
- CG12253: (embryonic cycle 4, RNA in situ); (embryonic stage 3, RNA in situ); 10 more
- GstE12: (embryonic cycle 7, RNA in situ); (embryonic cycle 8, RNA in situ); 10 more
- Ptip (PAX transcription activation domain interacting protein): (pharate adult stage P15, northern) PMID:19429789; (pharate adult stage P12, northern) PMID:19429789; 42 more
- CG32428: (embryonic cycle 6, RNA in situ); (embryonic cycle 7, RNA in situ); 9 more
- TfIIEalpha: (embryonic stage 14, RNA in situ); (embryonic cycle 5, RNA in situ); 20 more
- miple2: (embryonic stage 12, RNA in situ); (embryonic stage 13, RNA in situ); 19 more
- Mmp2: (adult stage, RT-PCR) PMID:11967260; (first instar larval stage, RT-PCR) PMID:11967260; 14 more
- superdeath: (embryonic cycle 5, RNA in situ); (embryonic stage 4, RNA in situ); 10 more
- stas: (embryonic cycle 7, RNA in situ); (embryonic cycle 4, RNA in situ); 10 more
- CG7084: (embryonic cycle 3, RNA in situ); (embryonic stage 1, RNA in situ); 7 more
- l(1)G0320: (embryonic cycle 3, RNA in situ); (embryonic stage 8, RNA in situ); 14 more
- CG5568: (embryonic cycle 5, RNA in situ); (embryonic stage 5, RNA in situ); 10 more
- CG1896: (embryonic stage 3, RNA in situ); (embryonic stage 2, RNA in situ); 7 more
- Ugt36F1: (embryonic cycle 5, RNA in situ); (embryonic stage 7, RNA in situ); 20 more
- ari-1: (larval stage, northern) PMID:10880484
- Fer2: (embryonic cycle 6, RNA in situ); (embryonic stage 14, RNA in situ); 20 more
- mir-iab-4: (embryonic stage 5, RNA in situ) PMID:16330759; (embryonic stage 4, RNA in situ) PMID:22393361; 2 more
- Ilp8: (adult stage, transcript expression) PMID:32849266
- CG5726: (embryonic cycle 6, RNA in situ); (embryonic stage 2, RNA in situ); 7 more
- Nap1: (embryonic stage 5, RNA in situ); (embryonic cycle 5, RNA in situ); 13 more
- CG5543: (embryonic cycle 7, RNA in situ); (embryonic stage 10, RNA in situ); 20 more
- CG14207: (embryonic stage 2, RNA in situ); (embryonic stage 4, RNA in situ); 10 more
- RpS2: (embryonic cycle 8, RNA in situ); (embryonic stage, northern) PMID:7982558; 22 more
- CG4956: (adult stage, RT-PCR) PMID:18719403
- Hmgs: (embryonic cycle 8, RNA in situ); (embryonic cycle 5, RNA in situ); 7 more
- Dera: (embryonic stage 2, RNA in situ); (embryonic stage 14, RNA in situ); 18 more
- Dyro: (embryonic cycle 4, RNA in situ); (embryonic stage 1, RNA in situ); 14 more
- CG4570: (embryonic stage 11, RNA in situ); (embryonic cycle 8, RNA in situ); 16 more
- CG31275: (embryonic cycle 5, RNA in situ); (embryonic stage 2, RNA in situ); 10 more
- mtTFB2: (embryonic stage 5, RNA in situ); (embryonic cycle 7, RNA in situ); 14 more
- Fs: (embryonic cycle 8, RNA in situ) PMID:18077144; (embryonic cycle 4, RNA in situ) PMID:18077144; 21 more
- Cyp6g2: (embryonic stage 1, RNA in situ) PMID:19289821; (embryonic stage 2, RNA in situ) PMID:19289821
- Non3 (Novel nucleolar protein 3): (embryonic stage 4, RNA in situ); (embryonic cycle 4, RNA in situ); 10 more
- PolD1: (embryonic stage 1, RNA in situ); (embryonic cycle 5, RNA in situ); 7 more
- oys: (embryonic stage 12, RNA in situ) PMID:19864461; (embryonic stage 4, RNA in situ) PMID:19864461; 8 more
- Lpt: (embryonic cycle 5, RNA in situ); (embryonic stage 10, RNA in situ); 20 more
- tub: (embryonic cycle 8, RNA in situ); (embryonic stage 13, RNA in situ); 20 more
- CG7101 (uncharacterized protein): (embryonic stage 5, RNA in situ); (embryonic cycle 8, RNA in situ); 10 more
- wor: (embryonic stage 7, RNA in situ); (embryonic stage 8, RNA in situ); 3 more
- Ravus: (embryonic stage 11, RNA in situ); (embryonic stage 7, RNA in situ); 20 more
- Ip6k: (embryonic stage 16, RNA in situ); (embryonic stage 5, RNA in situ); 20 more
- Dci (Dodecenoyl-CoA delta-isomerase): (embryonic cycle 6, RNA in situ); (embryonic cycle 4, RNA in situ); 7 more
- Trm7-32: (embryonic stage 4, RNA in situ); (embryonic stage 5, RNA in situ); 10 more
- CG8611: (embryonic stage 12, RNA in situ); (embryonic stage 5, RNA in situ); 20 more
- Drep1: (pupal stage P6, northern) PMID:10781612; (late extended germ band stage, northern) PMID:10781612; 74 more
- chk: (embryonic stage 5, RNA in situ); (embryonic stage 4, RNA in situ); 10 more
- CG3552: (embryonic stage 2, RNA in situ); (embryonic cycle 5, RNA in situ); 10 more
- CG15141 (uncharacterized protein): (embryonic cycle 3, RNA in situ); (embryonic stage 7, RNA in situ); 16 more
- CG4282: (embryonic stage 8, RNA in situ); (embryonic stage 3, RNA in situ); 20 more
- Eip75B: (embryonic cycle 7, RNA in situ); (embryonic stage 16, RNA in situ); 14 more
- Gmap: (embryonic stage 5, RNA in situ) PMID:16904228; (embryonic stage, immunohistochemistry) PMID:16904228
- D1: (embryonic stage 9, RNA in situ); (embryonic stage 7, RNA in situ); 24 more
- Cpsf100: (embryonic stage 1, RNA in situ); (embryonic stage 15, RNA in situ); 20 more
- CG7565: (embryonic cycle 7, RNA in situ); (embryonic stage 4, RNA in situ); 10 more
- CG3040: (embryonic stage 2, RNA in situ); (embryonic cycle 3, RNA in situ); 10 more
- Pbp95: (embryonic stage 2, RNA in situ); (embryonic stage 1, RNA in situ); 7 more
- msl-2: (embryonic stage 5, RNA in situ); (embryonic cycle 4, RNA in situ); 16 more
- Gp150: (embryonic stage 6, RNA in situ); (embryonic stage, northern) PMID:7961789; 6 more
- msd5: (embryonic stage 6, RNA in situ); (embryonic cycle 8, RNA in situ); 16 more
- pnr: (embryonic stage 4, RNA in situ) PMID:8807299; (embryonic stage 5, northern) PMID:7916677
- ap: (embryonic stage 15, in situ reporter) PMID:11290719; (late extended germ band stage, in situ reporter) PMID:11290719; 8 more
- CG11811: (embryonic cycle 6, RNA in situ); (embryonic cycle 4, RNA in situ); 12 more
- CG6984: (embryonic cycle 8, RNA in situ); (embryonic stage 4, RNA in situ) PMID:15304339; 11 more
- CG14545 (uncharacterized protein): (embryonic stage 2, RNA in situ); (embryonic stage 3, RNA in situ); 7 more
- MESR3: (embryonic stage 1, RNA in situ); (embryonic cycle 5, RNA in situ); 17 more
- P5cr: (embryonic cycle 5, RNA in situ); (embryonic cycle 3, RNA in situ); 14 more
- Noc3: (embryonic cycle 3, RNA in situ); (embryonic stage 10, RNA in situ); 16 more
- Gem2: (embryonic cycle 5, RNA in situ); (embryonic cycle 6, RNA in situ); 10 more
- Plekhm1: (embryonic stage 10, RNA in situ); (embryonic cycle 6, RNA in situ); 20 more
- qkr54B (quaking related 54B): (embryonic cycle 8, RNA in situ); (embryonic cycle 7, RNA in situ); 10 more
- Lsm12a (LSM12 homolog a): (embryonic stage 2, RNA in situ); (embryonic stage 12, RNA in situ); 16 more
- Tasp1: (embryonic stage 3, RNA in situ); (embryonic stage 2, RNA in situ); 10 more
- Pgls (6-phosphogluconolactonase): (embryonic cycle 6, RNA in situ); (embryonic stage 2, RNA in situ); 7 more
- ds (dachsous): (embryonic stage, in situ reporter)
- CG1943: (embryonic stage 3, RNA in situ); (embryonic stage 1, RNA in situ); 20 more
- Sr-CII: (embryonic stage 6, RNA in situ); (embryonic stage 5, RNA in situ); 7 more
- CG7382: (embryonic stage 5, RNA in situ); (embryonic stage 4, RNA in situ); 10 more
- Lam: (embryonic stage 2, RNA in situ); (embryonic stage 8, RNA in situ); 22 more
- Tim17b: (third instar - uncleared gut stage, RT-PCR) PMID:21998726; (adult stage, RT-PCR) PMID:21998726; 42 more
- NaCP60E: (embryonic cycle 3, RNA in situ); (embryonic stage 3, RNA in situ); 7 more
- E(spl)m3-HLH: (prepupal stage, RT-PCR) PMID:19348652; (wandering third instar larval stage, RT-PCR) PMID:19348652
- l(2)37Bb: (embryonic stage 1, RNA in situ); (embryonic cycle 6, RNA in situ); 7 more
- GlnRS: (embryonic stage, RNA in situ) PMID:10233165
- D19B (D19B): (embryonic stage 4, RNA in situ); (embryonic stage 5, RNA in situ); 20 more
- slif: (embryonic stage 4, RNA in situ); (embryonic cycle 4, RNA in situ); 11 more
- CG10543: (embryonic cycle 8, RNA in situ); (embryonic cycle 4, RNA in situ); 7 more
- VhaAC45: (embryonic stage 8, RNA in situ); (embryonic stage 12, RNA in situ); 20 more
- CG2765: (embryonic cycle 5, RNA in situ); (embryonic cycle 8, RNA in situ); 7 more
- pcm: (embryonic stage 15, RNA in situ) PMID:10349620; (blastoderm stage, northern) PMID:10349620; 30 more
- mRpL16: (embryonic cycle 7, RNA in situ); (embryonic cycle 5, RNA in situ); 16 more
- Mettl2: (embryonic cycle 6, RNA in situ); (embryonic stage 2, RNA in situ); 7 more
- Dronc: (embryonic stage 2, RNA in situ); (embryonic cycle 8, RNA in situ); 11 more
- wds: (embryonic cycle 7, RNA in situ); (embryonic stage 1, RNA in situ); 20 more
- AP-1sigma: (embryonic stage 14, RNA in situ); (embryonic stage 10, RNA in situ); 20 more
- bon: (embryonic stage, in situ reporter) PMID:9409832
- CG3342: (embryonic cycle 4, RNA in situ); (embryonic stage 4, RNA in situ); 10 more
- bol (boule): (embryonic stage 14, RNA in situ) PMID:21896737; (embryonic stage 12, RNA in situ) PMID:21896737; 9 more
- CG5880: (embryonic cycle 8, RNA in situ); (embryonic stage 1, RNA in situ); 7 more
- Rtc1 (Rtc1): (embryonic cycle 6, RNA in situ); (embryonic stage 10, RNA in situ); 14 more
- AGBE: (embryonic stage 2, RNA in situ); (embryonic stage 3, RNA in situ); 7 more
- CG17272: (embryonic cycle 7, RNA in situ); (embryonic stage 2, RNA in situ); 7 more
- CG3815: (embryonic stage 3, RNA in situ); (embryonic stage 5, RNA in situ); 10 more
- Akap200: (embryonic stage 7, RNA in situ); (embryonic stage 10, RNA in situ); 14 more
- CG3225: (embryonic cycle 3, RNA in situ); (embryonic cycle 5, RNA in situ); 14 more
- mbt: (embryonic cycle 6, northern) PMID:26504165; (embryonic stage 2, northern) PMID:26504165; 27 more
- Tsf2: (embryonic stage 8, RNA in situ); (embryonic stage 9, RNA in situ); 20 more
- kat80: (embryonic stage 11, RNA in situ); (embryonic stage 1, RNA in situ); 18 more
- qkr58E-3: (embryonic stage 12, RNA in situ); (embryonic stage 10, RNA in situ); 20 more
- Ocho: (embryonic stage 6, RNA in situ); (embryonic stage 4, RNA in situ); 1 more
- RnrL: (embryonic stage 6, RNA in situ); (embryonic stage 2, RNA in situ); 12 more
- CG8545: (embryonic cycle 4, RNA in situ); (embryonic cycle 7, RNA in situ); 14 more
- Cyt-c-p: (embryonic stage 5, RNA in situ); (embryonic cycle 7, RNA in situ); 16 more
- CG5535: (embryonic stage 6, RNA in situ); (embryonic stage 3, RNA in situ); 10 more
- Phb2: (embryonic cycle 5, RNA in situ); (embryonic stage 2, RNA in situ); 7 more
- Vha68-3: (embryonic stage 12, RNA in situ); (embryonic stage 4, RNA in situ); 16 more
- RhoGEF4: (embryonic cycle 4, RNA in situ); (embryonic stage 9, RNA in situ); 16 more
- RpL37A: (embryonic stage 12, RNA in situ); (embryonic stage 3, RNA in situ); 20 more
- bic: (embryonic stage 2, RNA in situ); (embryonic stage 4, RNA in situ); 36 more
- Zn72D: (embryonic stage 4, RNA in situ); (embryonic stage 3, RNA in situ); 16 more
- Ten-m: (embryonic stage 11, RNA in situ) PMID:7514504; (embryonic stage 10, immunohistochemistry) PMID:7514504; 8 more
- Pgant7: (embryonic cycle 8, RNA in situ) PMID:16251381; (embryonic cycle 7, RNA in situ) PMID:16251381; 22 more
- CG11436: (embryonic cycle 6, RNA in situ); (embryonic stage 3, RNA in situ); 14 more
- Mcm2: (embryonic stage 3, RNA in situ); (embryonic stage 4, RNA in situ); 12 more
- Sodh1: (embryonic stage 6, RNA in situ); (embryonic stage 5, RNA in situ); 1 more
- ergic53: (embryonic stage 9, RNA in situ); (embryonic cycle 8, RNA in situ); 16 more
- Fis1: (embryonic stage 8, RNA in situ); (embryonic cycle 7, RNA in situ); 16 more
- cbc: (embryonic cycle 7, RNA in situ); (embryonic stage 3, RNA in situ); 16 more
- Sur: (embryonic stage 1, RNA in situ) PMID:10506204; (embryonic stage 2, RNA in situ) PMID:10506204
- lncRNA:CRG: (adult stage, northern) PMID:23074190
- CG9586: (embryonic stage 7, RNA in situ); (embryonic stage 4, RNA in situ); 20 more
- Zif: (embryonic stage 13, RNA in situ); (embryonic cycle 7, RNA in situ); 20 more
- mRpL1: (embryonic cycle 4, RNA in situ); (embryonic stage 6, RNA in situ); 10 more
- kl-5: (adult stage, RNA in situ) PMID:8186464
- CG5805 (uncharacterized protein): (embryonic stage 2, RNA in situ); (embryonic stage 1, RNA in situ); 7 more
- Dlic: (embryonic stage 13, RNA in situ); (embryonic stage 3, RNA in situ); 14 more
- Acbp1: (embryonic cycle 8, RNA in situ); (embryonic stage 13, RNA in situ); 16 more
- elB: (embryonic stage 6, RNA in situ); (embryonic stage 5, RNA in situ); 10 more
- Pur-alpha: (embryonic cycle 6, RNA in situ); (embryonic stage 5, RNA in situ); 10 more
- CG42673: (embryonic stage 12, RNA in situ); (embryonic stage 11, RNA in situ)
- Chrac-14: (embryonic stage 6, RNA in situ); (embryonic cycle 3, RNA in situ); 10 more
- Mnn1: (embryonic cycle 4, RNA in situ); (embryonic stage 7, RNA in situ); 66 more
- CG13367: (embryonic stage 3, RNA in situ); (embryonic stage 7, RNA in situ); 20 more
- regucalcin: (embryonic stage 4, RNA in situ); (embryonic cycle 3, RNA in situ); 10 more
- CG7328: (embryonic stage 1, RNA in situ); (embryonic cycle 5, RNA in situ); 10 more
- CG5815: (embryonic cycle 5, RNA in situ); (embryonic stage 9, RNA in situ); 20 more
- Vsx2: (embryonic cycle 5, RNA in situ); (embryonic cycle 7, RNA in situ); 7 more
- porin: (embryonic cycle 3, RNA in situ); (embryonic cycle 5, RNA in situ); 14 more
- Hpr1: (embryonic stage 6, RNA in situ); (embryonic stage 1, RNA in situ); 20 more
- CG2120 (uncharacterized protein): (embryonic stage 1, RNA in situ); (embryonic cycle 6, RNA in situ); 10 more
- nvy: (embryonic stage 6, RNA in situ); (embryonic stage 4, RNA in situ); 1 more
- CG10702: (embryonic cycle 8, RNA in situ); (embryonic cycle 7, RNA in situ); 12 more
- CG31088: (embryonic stage 4, RNA in situ); (embryonic stage 8, RNA in situ); 16 more
- Fer1HCH (Ferritin 1 heavy chain homologue): (embryonic stage 9, RNA in situ); (embryonic stage 10, RNA in situ); 14 more
- CG4866: (embryonic stage 2, RNA in situ); (embryonic cycle 8, RNA in situ); 20 more
- wdn: (embryonic stage 12, RNA in situ); (embryonic stage 3, RNA in situ); 16 more
- CG5989: (embryonic cycle 8, RNA in situ); (embryonic cycle 4, RNA in situ); 7 more
- Grip163: (embryonic stage 5, RNA in situ); (embryonic stage 7, RNA in situ); 20 more
- scu: (embryonic stage 3, RNA in situ); (embryonic stage 6, RNA in situ); 10 more
- CG16863 (uncharacterized protein): (embryonic cycle 5, RNA in situ); (embryonic stage 13, RNA in situ); 20 more
- Pih1D1: (embryonic stage 6, RNA in situ); (embryonic cycle 8, RNA in situ); 10 more
- CG3358: (embryonic stage 2, RNA in situ); (embryonic cycle 4, RNA in situ); 7 more
- CG9667: (embryonic stage 5, RNA in situ); (embryonic stage 15, RNA in situ); 20 more
- CG42496: (embryonic stage 3, RNA in situ); (embryonic stage 5, RNA in situ); 10 more
- Dph1: (embryonic cycle 3, RNA in situ); (embryonic stage 12, RNA in situ); 16 more
- PCNA: (embryonic stage 10, RNA in situ); (embryonic cycle 3, RNA in situ); 14 more
- CG3618: (embryonic cycle 3, RNA in situ); (embryonic cycle 7, RNA in situ); 12 more
- CG42709: (embryonic stage 4, RNA in situ); (embryonic cycle 6, RNA in situ); 10 more
- Meics: (embryonic cycle 5, RNA in situ); (embryonic cycle 6, RNA in situ); 14 more
- cup: (embryonic cycle 8, RNA in situ); (embryonic stage 3, northern) PMID:9118812; 29 more
- Reg-18: (embryonic stage 17, northern) PMID:8749395
- Nsf2: (embryonic stage 6, RNA in situ) PMID:7624376; (embryonic stage 5, RNA in situ) PMID:7624376
- l(2)37Cd: (embryonic stage 2, RNA in situ); (embryonic cycle 5, RNA in situ); 7 more
- DppIII: (embryonic stage 1, RNA in situ); (embryonic stage 15, RNA in situ); 18 more
- CG10467: (embryonic stage 11, RNA in situ); (embryonic stage 4, RNA in situ); 20 more
- AhcyL1: (embryonic stage 1, RNA in situ); (embryonic stage 12, RNA in situ); 16 more
- CG2258: (embryonic cycle 6, RNA in situ); (embryonic stage 3, RNA in situ); 7 more
- CG8243: (embryonic cycle 3, RNA in situ); (embryonic cycle 7, RNA in situ); 20 more
- Prosalpha1R: (embryonic stage 3, RNA in situ); (embryonic cycle 7, RNA in situ); 14 more
- CG13005: (embryonic cycle 4, RNA in situ); (embryonic cycle 3, RNA in situ); 11 more
- Nipped-B: (embryonic cycle 6, RNA in situ); (embryonic stage 4, RNA in situ); 20 more
- sktl: (embryonic stage 3, RNA in situ); (embryonic stage 1, RNA in situ); 13 more
- trr: (embryonic stage 4, RNA in situ) PMID:10354481
- CG9577: (embryonic stage 3, RNA in situ); (embryonic cycle 5, RNA in situ); 7 more
- Gdh: (embryonic stage 9, RNA in situ); (embryonic stage 4, immunohistochemistry) PMID:10992165; 19 more
- ACXA: (third instar larval stage, northern) PMID:11180822
- CG5641: (embryonic stage 8, RNA in situ); (embryonic stage 11, RNA in situ); 20 more
- alpha4GT1: (embryonic stage 5, RNA in situ); (second instar larval stage, RT-PCR) PMID:15130086; 50 more
- Nthl1 (Nth-like DNA glycosylase 1): (embryonic stage 2, RNA in situ); (embryonic stage 5, RNA in situ); 10 more
- lov: (embryonic stage 6, RNA in situ); (blastoderm stage, RT-PCR) PMID:23620738; 27 more
- g: (pharate adult stage P10, northern) PMID:10659786; (pharate adult stage P8, northern) PMID:10659786; 84 more
- MED17: (embryonic stage 1, RNA in situ); (embryonic stage 4, RNA in situ); 16 more
- HIP: (embryonic cycle 8, RNA in situ); (embryonic cycle 5, RNA in situ); 7 more
- IA-2: (prepupal stage P4, RT-PCR) PMID:18634898; (pupal stage P5(ii), RT-PCR) PMID:18634898; 29 more
- CtsL1: (embryonic stage 9, RNA in situ); (embryonic cycle 7, RNA in situ); 21 more
- MFS16: (embryonic stage 13, RNA in situ); (embryonic stage 6, RNA in situ); 20 more
- GstO1: (embryonic stage 4, RNA in situ); (embryonic stage 3, RNA in situ); 10 more
- Opbp: (embryonic stage 5, RNA in situ); (embryonic cycle 3, RNA in situ); 20 more
- mask: (embryonic stage 10, RNA in situ); (embryonic cycle 6, RNA in situ); 20 more
- CG2126: (embryonic cycle 7, RNA in situ); (embryonic stage 2, RNA in situ); 10 more
- CG6833: (embryonic stage 10, RNA in situ); (embryonic stage 16, RNA in situ); 20 more
- Nadk2: (embryonic cycle 7, RNA in situ); (embryonic stage 3, RNA in situ); 7 more
- Cdc37: (embryonic stage 5, immunohistochemistry) PMID:8020093; (late embryonic stage, immunohistochemistry) PMID:8020093
- CG10338: (embryonic stage 3, RNA in situ); (embryonic cycle 8, RNA in situ); 20 more
- Cyp4g1: (adult stage, RT-PCR) PMID:30554999; (embryonic stage 1, RNA in situ) PMID:19289821; 1 more
- CG17260: (embryonic cycle 3, RNA in situ); (embryonic cycle 4, RNA in situ); 7 more
- CG12025: (embryonic stage 4, RNA in situ); (embryonic stage 5, RNA in situ); 16 more
- Tbce: (embryonic cycle 4, RNA in situ); (embryonic stage 3, RNA in situ); 11 more
- Cth: (embryonic cycle 4, RNA in situ); (embryonic cycle 8, RNA in situ); 12 more
- Nnk: (embryonic stage 4, RNA in situ); (embryonic stage 7, RNA in situ); 16 more
- ArfGAP3: (embryonic cycle 4, RNA in situ); (embryonic cycle 5, RNA in situ); 7 more
- lin: (embryonic stage 10, immunohistochemistry) PMID:11784087
- Glys: (embryonic stage 2, RNA in situ); (embryonic cycle 6, RNA in situ); 14 more
- Fsn: (embryonic stage 1, RNA in situ); (embryonic stage 3, RNA in situ); 10 more
- Vps16A: (embryonic cycle 4, RNA in situ); (embryonic cycle 5, RNA in situ); 7 more
- Arv1: (embryonic stage 1, RNA in situ); (embryonic stage 3, RNA in situ); 7 more
- Uqcc1: (embryonic stage 10, RNA in situ); (embryonic stage 4, RNA in situ); 18 more
- Vm26Aa: (oogenesis stage S13D, western) PMID:8806834; (oogenesis stage S10, western) PMID:8806834; 11 more
- slou: (cleavage stage, RNA in situ) PMID:2877746
- St1: (embryonic stage 11, RNA in situ) PMID:23865965
- nuf: (embryonic stage 3, RNA in situ); (embryonic stage 5, RNA in situ); 10 more
- Irk1 (Inwardly rectifying potassium channel 1): (early extended germ band stage, RNA in situ) PMID:12128223; (embryonic cycle 5, RNA in situ) PMID:12128223; 28 more
- Golgin84: (embryonic cycle 8, RNA in situ); (embryonic stage 6, RNA in situ); 16 more
- La: (embryonic cycle 8, RNA in situ); (embryonic cycle 5, RNA in situ); 24 more
- Wdr82: (embryonic stage 11, RNA in situ); (embryonic stage 14, RNA in situ); 20 more
- CG11367: (embryonic cycle 6, RNA in situ); (embryonic cycle 4, RNA in situ); 7 more
- Uvrag: (embryonic stage 12, RNA in situ); (embryonic stage 10, RNA in situ); 20 more
- CG15743: (embryonic stage 16, RNA in situ); (embryonic stage 14, RNA in situ); 15 more
- ringer: (larval stage, western) PMID:27422099
- CG41099 (uncharacterized protein): (embryonic stage 5, RNA in situ); (embryonic stage 10, RNA in situ); 14 more
- cag: (embryonic stage 11, RNA in situ); (embryonic stage 16, RNA in situ); 20 more
- lace: (embryonic stage 4, RNA in situ); (embryonic stage, RNA in situ) PMID:10490662; 11 more
- Prdm13: (embryonic stage 1, RNA in situ); (embryonic stage 10, RNA in situ); 14 more
- mtSSB: (pharate adult stage P8, northern) PMID:10788480; (pupal stage P6, northern) PMID:10788480; 40 more
- Ncc69: (embryonic cycle 6, RNA in situ) PMID:19828839; (embryonic cycle 7, RNA in situ) PMID:19828839; 13 more
- CG11555 (uncharacterized protein): (embryonic stage 8, RNA in situ); (embryonic stage 14, RNA in situ); 20 more
- mRpL24: (embryonic stage 1, RNA in situ); (embryonic cycle 5, RNA in situ); 7 more
- HPS4: (embryonic stage 9, RNA in situ); (embryonic stage 8, RNA in situ); 20 more
- CG13325: (embryonic cycle 5, RNA in situ); (embryonic stage 1, RNA in situ); 7 more
- vas: (blastoderm stage, RNA in situ) PMID:23213382; (embryonic stage 6, northern) PMID:3140040; 44 more
- Exo70: (embryonic stage 1, RNA in situ); (embryonic cycle 7, RNA in situ); 10 more
- Sin3A: (embryonic cycle 3, RNA in situ); (embryonic stage 13, RNA in situ); 23 more
- CG12129: (embryonic cycle 6, RNA in situ); (embryonic cycle 7, RNA in situ); 10 more
- CG6015: (embryonic cycle 8, RNA in situ); (embryonic stage 6, RNA in situ); 20 more
- BTBD9: (embryonic stage 1, RNA in situ); (embryonic cycle 5, RNA in situ); 7 more
- Khc: (embryonic stage 15, RNA in situ); (embryonic cycle 7, RNA in situ); 21 more
- Tak1: (embryonic stage 16, RNA in situ); (embryonic cycle 7, RNA in situ); 20 more
- mei-218: (embryonic cycle 6, RNA in situ); (embryonic stage 2, RNA in situ); 7 more
- CG10731: (embryonic cycle 6, RNA in situ); (embryonic stage 6, RNA in situ); 10 more
- HDAC6: (embryonic stage 14, RNA in situ); (embryonic stage 15, RNA in situ); 20 more
- ida: (embryonic stage 3, RNA in situ); (embryonic cycle 8, RNA in situ); 10 more
- mRpL51: (embryonic stage 3, RNA in situ); (embryonic cycle 3, RNA in situ); 10 more
- eEF1delta: (embryonic stage 11, RNA in situ); (embryonic stage 1, RNA in situ); 20 more
- CG9215: (embryonic stage 16, RNA in situ); (embryonic stage 8, RNA in situ); 20 more
- Smyd5 (SET and MYND domain containing, class 5): (embryonic stage 1, RNA in situ); (embryonic cycle 8, RNA in situ); 7 more
- Pdp1: (embryonic stage 10, northern) PMID:9409684; (embryonic stage 7, northern) PMID:9409684; 49 more
- CG42455: (embryonic stage 10, RNA in situ); (embryonic stage 7, RNA in situ); 14 more
- PNPase: (embryonic stage 9, RNA in situ); (embryonic cycle 8, RNA in situ); 9 more
- Tim17b1: (adult stage, RT-PCR) PMID:21998726
- Su(H): (embryonic stage 5, RNA in situ); (embryonic stage 15, RNA in situ); 24 more
- CG14408: (embryonic stage 3, RNA in situ); (embryonic stage 5, RNA in situ); 14 more
- EDTP (Egg-derived tyrosine phosphatase): (embryonic stage 6, RNA in situ) PMID:16428301; (embryonic cycle 5, RNA in situ); 32 more
- CG8929: (embryonic cycle 6, RNA in situ); (embryonic cycle 4, RNA in situ); 16 more
- Scox: (pharate adult stage P12, northern) PMID:20388558; (late third instar larval stage, northern) PMID:20388558; 41 more
- Rpp20: (embryonic stage 1, RNA in situ); (embryonic cycle 7, RNA in situ); 14 more
- Pus7: (embryonic stage 1, RNA in situ); (embryonic stage 3, RNA in situ); 7 more
- CG41128: (embryonic stage 1, RNA in situ); (embryonic cycle 6, RNA in situ); 20 more
- lt: (embryonic stage 10, RNA in situ); (embryonic stage 3, RNA in situ); 21 more
- Rad23: (pupal stage P5, western) PMID:19654212; (embryonic stage 15, RNA in situ); 63 more
- Tsp42Ef: (embryonic stage 3, RNA in situ); (embryonic cycle 5, RNA in situ); 7 more
- Prosalpha5: (embryonic cycle 4, RNA in situ); (embryonic stage 4, RNA in situ); 12 more
- RhoGAP71E: (embryonic cycle 5, RNA in situ); (embryonic stage 6, RNA in situ); 10 more
- CG7182: (embryonic stage 15, RNA in situ); (embryonic stage 6, RNA in situ); 20 more
- Dip-B: (embryonic stage 1, RNA in situ); (embryonic stage 3, RNA in situ); 10 more
- CG11696: (embryonic stage 8, RNA in situ); (embryonic cycle 3, RNA in situ); 12 more
- CG46280: (embryonic stage 6, RNA in situ); (embryonic cycle 7, RNA in situ); 20 more
- CG3918: (embryonic stage 12, RNA in situ); (embryonic stage 10, RNA in situ); 20 more
- CG6724 (uncharacterized protein): (embryonic stage 10, RNA in situ); (embryonic stage 9, RNA in situ); 16 more
- CG8032: (embryonic cycle 8, RNA in situ); (embryonic stage 3, RNA in situ); 10 more
- retn: (embryonic stage 5, immunohistochemistry) PMID:8622680; (embryonic stage 4, RNA in situ); 39 more
- CG9578 (uncharacterized protein): (embryonic cycle 4, RNA in situ); (embryonic stage 3, RNA in situ); 7 more
- Rtca: (embryonic stage 11, RNA in situ); (embryonic cycle 6, RNA in situ); 13 more
- wal: (embryonic cycle 7, RNA in situ); (embryonic cycle 5, RNA in situ); 20 more
- dnc: (embryonic cycle 7, RNA in situ); (embryonic cycle 8, RNA in situ); 10 more
- Utx (Utx histone demethylase): (embryonic stage 10, RNA in situ); (embryonic stage 8, RNA in situ); 20 more
- Art1: (embryonic stage 4, RNA in situ); (embryonic stage 16, northern) PMID:14705965; 55 more
- Camta: (embryonic stage 10, RNA in situ); (embryonic stage 4, RNA in situ); 20 more
- Polr2I: (adult stage, transcript expression) PMID:1545824; (embryonic stage, transcript expression) PMID:1545824; 1 more
- CG9114: (embryonic cycle 5, RNA in situ); (embryonic cycle 3, RNA in situ); 10 more
- Cln3: (embryonic cycle 7, RNA in situ); (embryonic cycle 6, RNA in situ); 7 more
- Taf3: (embryonic stage 1, RNA in situ); (embryonic stage 6, RNA in situ); 22 more
- CG18258: (embryonic cycle 8, RNA in situ); (embryonic stage 2, RNA in situ); 10 more
- cpa: (embryonic cycle 7, RNA in situ); (embryonic stage 2, RNA in situ); 20 more
- Cnb: (embryonic stage 7, RNA in situ); (embryonic stage 1, RNA in situ); 9 more
- ana2: (embryonic cycle 3, RNA in situ); (embryonic cycle 4, RNA in situ); 10 more
- dwg: (embryonic stage 9, RNA in situ); (embryonic cycle 3, RNA in situ); 20 more
- RpLP0 (Ribosomal protein LP0): (embryonic stage 6, RNA in situ); (embryonic cycle 4, RNA in situ); 20 more
- CG15739: (third instar larval stage, RT-PCR) PMID:19168029
- larp: (embryonic cycle 4, RNA in situ); (pharate adult stage P11, northern) PMID:17951964; 115 more
- bin3: (embryonic stage 14, RNA in situ); (embryonic stage 15, RNA in situ); 38 more
- nkd: (embryonic stage 8, RNA in situ); (embryonic stage 9, RNA in situ); 8 more
- dor: (embryonic cycle 7, RNA in situ); (embryonic stage 10, RNA in situ); 21 more
- Traf6: (embryonic cycle 8, RNA in situ); (embryonic stage 2, RNA in situ); 10 more
- Dab: (embryonic stage 10, RNA in situ) PMID:7680635; (embryonic stage 6, RNA in situ) PMID:7680635; 8 more
- CG42671: (embryonic cycle 3, RNA in situ); (embryonic stage 2, RNA in situ); 14 more
- smg: (embryonic stage 5, immunohistochemistry) PMID:10606265; (embryonic cycle 6, RNA in situ); 15 more
- fj: (embryonic stage, in situ reporter) PMID:12324945
- loco (locomotion defects): (embryonic cycle 7, RNA in situ); (pupal stage, RT-PCR) PMID:18387173; 21 more
- bys: (embryonic cycle 4, RNA in situ); (embryonic stage 2, RNA in situ); 14 more
- Pym: (embryonic stage 16, RNA in situ); (embryonic stage 8, RNA in situ); 20 more
- Pen: (embryonic stage 6, northern) PMID:7790349; (embryonic cycle 9, northern) PMID:7790349; 31 more
- RpS30: (embryonic stage 15, RNA in situ); (embryonic stage 16, RNA in situ); 20 more
- CG4424: (embryonic stage 1, RNA in situ); (embryonic cycle 3, RNA in situ); 7 more
- ATbp: (embryonic stage 1, RNA in situ); (embryonic stage 16, RNA in situ); 20 more
- CG11151: (embryonic cycle 7, RNA in situ); (embryonic stage 2, RNA in situ); 10 more
- CG33217: (embryonic stage 3, RNA in situ); (embryonic cycle 3, RNA in situ); 20 more
- CG3603: (embryonic cycle 7, RNA in situ); (embryonic cycle 4, RNA in situ); 7 more
- CG10132: (embryonic stage 2, RNA in situ); (embryonic cycle 4, RNA in situ); 7 more
- alpha-Est1: (day 5 of adulthood, northern) PMID:12974951; (embryonic stage 6, RNA in situ); 16 more
- CG10147: (embryonic cycle 4, RNA in situ); (embryonic cycle 8, RNA in situ); 7 more
- CG1785 (uncharacterized protein): (embryonic stage 5, RNA in situ); (embryonic stage 1, RNA in situ); 14 more
- twr: (embryonic stage 6, RNA in situ); (embryonic stage 3, RNA in situ); 20 more
- Grip (Glutamate receptor interacting protein): (embryonic cycle 3, RNA in situ); (embryonic cycle 5, RNA in situ); 7 more
- IntS14: (embryonic stage 1, RNA in situ); (embryonic cycle 3, RNA in situ); 20 more
- Dhpr: (embryonic cycle 8, RNA in situ); (embryonic cycle 7, RNA in situ); 11 more
- CG11723: (embryonic cycle 3, RNA in situ); (embryonic cycle 4, RNA in situ); 14 more
- Naxe: (embryonic cycle 5, RNA in situ); (embryonic cycle 3, RNA in situ); 7 more
- CG17168: (embryonic cycle 6, RNA in situ); (embryonic stage 12, RNA in situ); 20 more
- E(spl)mbeta-HLH: (prepupal stage, RT-PCR) PMID:19348652; (wandering third instar larval stage, RT-PCR) PMID:19348652
- CG8298: (embryonic cycle 7, RNA in situ); (embryonic cycle 6, RNA in situ); 14 more
